Organism: Homo sapiens
Source: DSigDB
Evidence: approved drug, PubChem bioassay activity

Targets (6):
- GABRA2 (gamma-aminobutyric acid type A receptor subunit alpha2): EC50 1.63 uM
- GABRB3 (gamma-aminobutyric acid type A receptor subunit beta3): EC50 1.63 uM
- GABRB2 (gamma-aminobutyric acid type A receptor subunit beta2): EC50 0.29 uM
- GABRG2 (gamma-aminobutyric acid type A receptor subunit gamma2): EC50 0.29 uM; EC50 1.63 uM
- GABRA1 (gamma-aminobutyric acid type A receptor subunit alpha1): EC50 0.29 uM
- GABRB1 (gamma-aminobutyric acid type A receptor subunit beta1)

Compound: zaleplon
